# Tonsil-L2-DZ Migratory PC Precursor

Organism: Homo sapiens
Source: Enrichr library Azimuth 2023
Set type: marker genes of a cell type
Resource: https://azimuth.hubmapconsortium.org/

Genes (9):
- LINC01717 (long independently transcribed non-coding RNA 1717)
- FNDC3B (fibronectin type III domain containing 3B)
- LINC02362 (long independently transcribed non-coding RNA 2362)
- MBL2 (mannose binding lectin 2)
- SDC1 (syndecan 1)
- LINC01484 (long independently transcribed non-coding RNA 1484)
- LRRC52-AS1 (LRRC52 antisense RNA 1)
- LINC02523 (long independently transcribed non-coding RNA 2523)
- DERL3 (derlin 3)
